# Zmiz2

Organism: Mus musculus
Source: miEAA, NPInter mature

microRNAs (9):
- mmu-miR-1298-5p
- mmu-miR-296-5p
- mmu-miR-423-3p
- mmu-miR-5127
- mmu-miR-532-5p
- mmu-miR-6339
- mmu-miR-6386
- mmu-miR-670-3p
- mmu-miR-6921-5p
